Organism: Homo sapiens
Source: Enrichr library Rummagene kinases
Set type: gene sets mined from supplementary tables of open-access papers
Resource: https://rummagene.com/

Genes (185):
ABCA13, ABL2, ACVR2A, AFF3, ALK, APC, APCDD1, ARFGEF2, ARID5B, ASXL1, ATM, ATP2B3, AXL, BARD1, BCAS1, BCL2L11, BIRC3, BLM, BRCA1, BRWD1, C1QA, CALR, CARD11, CBL, CCND1,
CCNE1, CD22, CDH1, CDK6, CDK8, CEBPA, CHEK1, CHEK2, CLDN18, CNTN5, COL5A3, CRNKL1, CSNK1A1, CTCF, CTNND1, CYP1A1, DAXX, DDR2, DHX35, DNAH6, DOCK7, E2F3, EGR3, ELAC2, EML4,
EPHA3, EPHB1, EPHB6, ERBB4, ERRFI1, ETV4, EWSR1, FAM131B, FANCC, FANCD2, FAP, FBXW7, FGF12, FGF4, FGFR1, FLI1, FLT3, FNDC4, FOXQ1, G3BP1, GATA3, GLI3, GNA11, GPC3, GSK3B,
H2AC4, H2AC8, H3C13, H3C14, H3C15, HCLS1, HGF, HNF1B, HOXC13, HSPA8, IDH2, IGF2R, IKBKE, IL1RAPL1, INHBA, IRF6, JAK2, JAK3, KCNJ5, KEAP1, KMT2C, KRAS, LEF1, LRP4, MACF1,
MAP2K1, MAP2K2, MCC, MDM4, MED12, MIOS, MNX1, MRE11, MSH6, MUC5B, MYCN, MYH14, NCAM2, NCOR2, NFE2L3, NKX2-1, NOTCH1, NR2F2, NTHL1, NTRK1, NUP210, OR11G2, P4HB, PARP1, PC,
PDCD1LG2, PDK1, PER1, PIK3C3, PKD1L2, PLXNA1, PMS2, POLQ, PPP2R1A, PRKAR1A, PRKN, PSIP1, PTEN, PTGS2, PTPRO, RAD21, RAD52, RAD54B, RB1, RET, RICTOR, RNF43, ROBO3, RSPO2, RYR2,
SDHC, SERPINB3, SERPINB4, SF3B1, SHH, SLC22A2, SMAD2, SMC1A, SOCS1, SOD2, SPOP, SRGAP3, STAT4, STK11, SYK, TBL1XR1, TCF4, TET1, THBS2, TMEM132D, TMPRSS2, TOP2A, TRAF2, TSC1, TSC2,
TUBB3, UBR5, VEGFA, WDTC1, WSCD2, XPO1, ZC3H11A, ZC3H11B, ZNF217, ZNF703

Gene set: PMC8495280-CAM4-10-6610-s001.docx-1-ABL1 ABL1
Study: PMC8495280
